Organism: Schizosaccharomyces pombe
Source: Gene Ontology annotations
Aspect: biological process
Evidence codes: IBA biological aspect of ancestor; IEA electronic annotation; ISO sequence orthology

Genes annotated directly (2):
- snd301 (pho88 family protein): involved in, IEA; ISO
- snd302 (pho88 family protein): involved in, IEA

Genes annotated directly: involved in, IBA (4):
spc1, spc3, srp101, spc2

Further genes annotated to more specific terms (20):
- srp68 (putative signal recognition particle subunit protein)
- SPOM_SPBP4H10.12 (protein with a role in ER insertion of tail-anchored membrane proteins)
- sil1 (protein Sil1)
- sec61 (translocon alpha subunit Sec61)
- sss1 (translocon gamma subunit Sss1)
- ste24 (zinc metalloprotease Ste24)
- sbh1 (translocon beta subunit Sbh1)
- srp102 (signal recognition particle receptor beta subunit Srp102)
- srp54 (RNA-binding signal recognition particle subunit Srp54)
- sec66 (translocation subcomplex subunit Sec66)
- srp72 (signal recognition particle subunit Srp72)
- srp21 (signal recognition particle subunit Srp21)
- sec67 (translocation subcomplex subunit Sec72)
- sgt2 (SGT2 family TPR repeat-containing protein)
- srp14 (signal recognition particle subunit Srp14)
- sec65 (RNA-binding signal recognition particle subunit Sec65)
- sec62 (translocation subcomplex subunit Sec62)
- SPOM_SPBC1271.05C (zf-AN1 type zinc finger protein, involved in ER membrane translocation)
- sec63 (translocation subcomplex subunit Sec63)
- sec6102 (translocon subunit Sec61-like protein)

GO term: protein targeting to ER
The process of directing proteins towards the endoplasmic reticulum (ER) using signals contained within the protein. One common mechanism uses a 16- to 30-residue signal sequence, typically located at the N-terminus of the protein and containing positively charged amino acids followed by a continuous stretch of hydrophobic residues, which directs the ribosome to the ER membrane and initiates transport of the growing polypeptide across the ER membrane.
Identifier: GO:0045047
Synonyms: protein targeting to endoplasmic reticulum; protein-endoplasmic reticulum targeting; protein-ER targeting
Parent terms: is a protein targeting; is a establishment of protein localization to endoplasmic reticulum
Child terms with annotated genes: SRP-dependent cotranslational protein targeting to membrane (15); post-translational protein targeting to endoplasmic reticulum membrane (11)
